# actin filament bundle organization

Organism: Schizosaccharomyces pombe
Source: Gene Ontology annotations
Aspect: biological process
Evidence codes: IBA biological aspect of ancestor; IMP mutant phenotype

A process that results in the assembly, arrangement of constituent parts, or disassembly of an actin filament bundle.

Genes annotated directly (4):
- myo51 (myosin type V): involved in, IMP PMID:23051734
- rax2 (cell polarity factor Rax2): involved in, IMP PMID:17085965; IBA
- myo52 (myosin type V): involved in, IMP PMID:23051734
- for3 (formin For3): involved in, IMP PMID:11696322

Further genes annotated to more specific terms (7):
ain1 cdc12 crn1 fim1 rng2 rng8 rng9

Identifier: GO:0061572
Parent terms: is a actin filament organization
Child terms with annotated genes: actin filament bundle assembly (7); actin filament bundle distribution (6); formin-nucleated actin cable organization (3)
